Organism: Mus musculus
Source: miEAA, GO Annotations indirect mature

microRNAs (3):
mmu-miR-703, mmu-miR-5101, mmu-miR-340-5p

microRNA set: centralspindlin complex (GO:0097149)
